Set: Platelet counts
Species: Homo sapiens
Database: Harmonizome dataset GWAS Catalog SNP-Phenotype Associations
Link: https://www.ebi.ac.uk/gwas/search?query=Platelet counts
Set type: phenotype
Association: gene-phenotype associations by manual GWAS curation
Measurement: genetic association by data aggregation from genome-wide association and other genetic association studies

Genes (49):
- ARHGEF3 (Rho guanine nucleotide exchange factor 3)
- BAK1 (BCL2 antagonist/killer 1)
- RCL1 (RNA terminal phosphate cyclase like 1)
- SH2B3 (SH2B adaptor protein 3)
- PSMD13 (proteasome 26S subunit, non-ATPase 13)
- JMJD1C (jumonji domain containing 1C)
- TAOK1 (TAO kinase 1)
- CARMIL1 (capping protein regulator and myosin 1 linker 1)
- ZFPM2 (zinc finger protein, FOG family member 2)
- SLFN14 (schlafen family member 14)
- TMCC2 (transmembrane and coiled-coil domain family 2)
- CDKN2A (cyclin dependent kinase inhibitor 2A)
- EHD3 (EH domain containing 3)
- DNM3 (dynamin 3)
- GP1BA (glycoprotein Ib platelet subunit alpha)
- BET1L (Bet1 golgi vesicular membrane trafficking protein like)
- ABCC4 (ATP binding cassette subfamily C member 4 (PEL blood group))
- GCSAML (germinal center associated signaling and motility like)
- THPO (thrombopoietin)
- CABLES1 (Cdk5 and Abl enzyme substrate 1)
- CBL (Cbl proto-oncogene)
- HLA-DOA (major histocompatibility complex, class II, DO alpha)
- CFAP251 (cilia and flagella associated protein 251)
- IRF1 (interferon regulatory factor 1)
- ITPK1 (inositol-tetrakisphosphate 1-kinase)
- THADA (THADA armadillo repeat containing)
- BAZ2A (bromodomain adjacent to zinc finger domain 2A)
- RAD51B (RAD51 paralog B)
- EXOC3L4 (exocyst complex component 3 like 4)
- BRD3 (bromodomain containing 3)
- TPM4 (tropomyosin 4)
- FEN1 (flap structure-specific endonuclease 1)
- TPM1 (tropomyosin 1)
- PLEC (plectin)
- GCKR (glucokinase regulator)
- HLA-B (major histocompatibility complex, class I, B)
- MEF2C (myocyte enhancer factor 2C)
- PDIA5 (protein disulfide isomerase family A member 5)
- TRIM58 (tripartite motif containing 58)
- MFN2 (mitofusin 2)
- FAM171A2 (family with sequence similarity 171 member A2)
- ARVCF (ARVCF delta catenin family member)
- COPZ1 (coat protein complex I subunit zeta 1)
- CHP2 (calcineurin like EF-hand protein 2)
- OGFOD2 (2-oxoglutarate and iron dependent oxygenase domain containing 2)
- PITPNM2 (phosphatidylinositol transfer protein membrane associated 2)
- CHRM3 (cholinergic receptor muscarinic 3)
- EEPD1 (endonuclease/exonuclease/phosphatase family domain containing 1)
- DPYD (dihydropyrimidine dehydrogenase)
